# Progenitor cell, Inferior colliculus

Organism: Mus musculus
Source: CellMarker 2.0
Tissue: Inferior colliculus
Condition: normal

Marker genes (4):
- Fam107a (family with sequence similarity 107, member A): experiment (PMID 32792525)
- Hmga2 (high mobility group AT-hook 2): experiment (PMID 32792525)
- Sox2 (SRY (sex determining region Y)-box 2): experiment (PMID 32792525)
- Ttyh1 (tweety family member 1): experiment (PMID 32792525)

Cell Ontology: CL:0011026
Papers: Cellular and molecular properties of neural progenitors in the developing mammalian hypothalamus. Nature communications 2020 (PMID 32792525)
